Organism: Mus musculus
Source: Gene Ontology annotations
Aspect: biological process
Evidence codes: ISO sequence orthology

Genes annotated directly (1):
- Hhex (hematopoietically expressed homeobox): involved in, ISO

Further genes annotated to more specific terms (1):
Rpl13a

GO term: negative regulation of cytoplasmic translational initiation
Any process that stops, prevents or reduces the frequency, rate or extent of cytoplasmic translational initiation.
Identifier: GO:1904689
Synonyms: down regulation of cytoplasmic translational initiation; down-regulation of cytoplasmic translational initiation; downregulation of cytoplasmic translational initiation
Parent terms: is a negative regulation of translational initiation; is a regulation of cytoplasmic translational initiation
Regulates: negatively regulates cytoplasmic translational initiation
Child terms with annotated genes: negative regulation of formation of translation preinitiation complex (1)
